Compound: WAY-347091
Species: Homo sapiens
Database: Probes & Drugs

Targets (9):
- ALOX15 (arachidonate 15-lipoxygenase): biochemical pActivity 5.5
- GAA (alpha glucosidase): biochemical pActivity 4.75
- LMNA (lamin A/C): biochemical pActivity 5.22
- FFP: biochemical pActivity 4.1
- PTPN11 (protein tyrosine phosphatase non-receptor type 11): biochemical pActivity 5.0
- HSD17B10 (hydroxysteroid 17-beta dehydrogenase 10): biochemical pActivity 5.0
- NPSR1 (neuropeptide S receptor 1): biochemical pActivity 5.3
- HTT (huntingtin): biochemical pActivity 4.45
- MAPT (microtubule associated protein tau): biochemical pActivity 4.85
